Neuroectodermal Tumor
Homo sapiens, Harmonizome dataset DisGeNET Gene-Disease Associations

Link: https://www.disgenet.org/browser/0/1/0/C0206093
Set type: disease
Association: gene-disease associations curated from genetic association studies
Measurement: genetic association by data aggregation from genome-wide association and other genetic association studies

Genes (213):
ABCB1, ABCC1, ABCC3, ABO, ABR, ADGRF3, AIM2, ALB, AMACR, ANXA2, APC, ASCL1, ASMT, ASPH, ATRAID, ATRX, BCL2, BCOR, BDNF, BHLHE22, BRCA2, BRS3, BTRC, CAPS, CASP3,
CASP8, CCK, CCND1, CD276, CD38, CD6, CD82, CD99, CDH2, CDK2, CDK4, CDK6, CDK9, CDKN2A, CDKN2C, CFL1, CHEK2, CHGA, CHGB, CHP1, CLDN10, CLDN6, COL1A2, CTNNB1, CUX1,
DCC, DCLK1, DICER1, DMBT1, DNAJC15, E2F1, EEF1E1, EGFR, EIF3I, ELK3, ENO2, EPHA2, EPHB1, ERG, EWSR1, F3, FAS, FGFR4, FLI1, FLII, FLT3, FLT3LG, FOXO1, GCGR, GCLC,
GFAP, GH1, GIPR, GRM1, GSTK1, HCLS1, HCRT, HDAC5, HDAC9, HES1, HEY1, HGF, HMMR, HPGDS, HRAS, IFNG, IGF1, IGF1R, IGF2, IL1B, IL2RB, IL6, INA, INSM1, KDR,
KHSRP, KIT, KRAS, KRT19, LAMTOR1, LIF, MAFK, MAP2, MAP2K1, MARCKSL1, MBD2, MCF2, MDK, MDM4, MELTF, MET, MGMT, MIA, MNAT1, MRC1, MSH3, MTOR, MYC, MYCN, MYOG,
NDRG1, NEUROD2, NEUROG1, NF1, NGF, NGFR, NOSIP, NOTCH2, NPY, NRG1, NT5C3A, NTRK1, OLIG2, OPRK1, PAWR, PAX3, PCSK2, PDGFRA, PHF5A, PIK3CA, PIK3CB, PIK3CD, PIK3CG, PINX1, PMS2,
POMC, PON1, PSIP1, PSMC5, PTCH1, PTEN, PTGS2, PTPRF, PTPRU, RASSF1, REG1A, REN, RHOV, RPLP1, S100A4, SCG2, SERPINF1, SFRP1, SGSM3, SHH, SIGLEC7, SLC25A3, SLC6A2, SLCO6A1, SMARCA5,
SMARCB1, SMO, SMS, SNAI2, SOX10, SPARC, SRC, SSR1, SSR2, SST, SSTR2, STK11, STK33, STMN1, SYP, TBC1D9, TCF3, TIMP1, TLX1, TNFRSF1B, TNFSF10, TP53, TPM3, TPPP2, TSG101,
TUBB3, UBE2I, UCHL1, UGCG, VEGFA, VHL, VIM, VIP, WLS, XRCC5, ZBTB16, ZIC1, ZNF197
